Organism: Bos taurus
Source: Gene Ontology annotations
Aspect: biological process
Evidence codes: IEA electronic annotation

Genes annotated directly (1):
- INHBA (inhibin subunit beta A): involved in, IEA

Further genes annotated to more specific terms (2):
- FAIM2 (Fas apoptotic inhibitory molecule 2)
- ASCL1 (achaete-scute family bHLH transcription factor 1)

GO term: GABAergic neuron differentiation
The process in which a neuroblast acquires the specialized structural and functional features of a GABAergic neuron.
Identifier: GO:0097154
Parent terms: is a neuron differentiation
Child terms with annotated genes: cerebellar Purkinje cell differentiation (1); striatal medium spiny neuron differentiation (1); cerebral cortex GABAergic interneuron differentiation (1)
